# tRNA aminoacylation for protein translation

Organism: Drosophila melanogaster
Source: Gene Ontology annotations
Aspect: biological process
Evidence codes: IEA electronic annotation

The synthesis of aminoacyl tRNA by the formation of an ester bond between the 3'-hydroxyl group of the most 3' adenosine of the tRNA and the alpha carboxylic acid group of an amino acid, to be used in ribosome-mediated polypeptide synthesis.

Genes annotated directly: involved in, IEA (32):
ArgRS, ArgRS-m, AsnRS, AsnRS-m, AspRS, AspRS-m, CG8097, CysRS, CysRS-m, GlnRS, GluProRS, GluRS-m, GlyRS, HisRS, IleRS, IleRS-m, LeuRS, LeuRS-m, LysRS, MetRS, MetRS-m, ProRS-m, SerRS, SerRS-m, Slimp,
ThrRS, TrpRS, TrpRS-m, TyrRS, TyrRS-m, ValRS, ValRS-m

Further genes annotated to more specific terms (6):
- AlaRS (Alanyl-tRNA synthetase)
- AlaRS-m (Alanyl-tRNA synthetase, mitochondrial)
- alpha-PheRS (Phenylalanyl-tRNA synthetase, alpha-subunit)
- beta-PheRS (Phenylalanyl-tRNA synthetase, beta-subunit)
- CG10802 (uncharacterized protein)
- PheRS-m (Phenylalanyl-tRNA synthetase, mitochondrial)

Identifier: GO:0006418
Parent terms: is a tRNA aminoacylation; part of translation
Child terms with annotated genes: alanyl-tRNA aminoacylation (3); arginyl-tRNA aminoacylation (3); asparaginyl-tRNA aminoacylation (2); aspartyl-tRNA aminoacylation (2); cysteinyl-tRNA aminoacylation (2); glutamyl-tRNA aminoacylation (2); glutaminyl-tRNA aminoacylation (1); glycyl-tRNA aminoacylation (1); histidyl-tRNA aminoacylation (1); isoleucyl-tRNA aminoacylation (2); leucyl-tRNA aminoacylation (2); lysyl-tRNA aminoacylation (1); methionyl-tRNA aminoacylation (2); phenylalanyl-tRNA aminoacylation (3); prolyl-tRNA aminoacylation (2); seryl-tRNA aminoacylation (3); threonyl-tRNA aminoacylation (1); tryptophanyl-tRNA aminoacylation (2); tyrosyl-tRNA aminoacylation (2); valyl-tRNA aminoacylation (2); tRNA aminoacylation for mitochondrial protein translation (6)
